# gga-miR-1653

Organism: Gallus gallus
Source: miRDB v6.0
Method: targets predicted by MirTarget, scored from 50 to 100; a score above 80 is most likely real

Predicted targets, score 80 to 90 (17):
AIDA ARHGAP10 ARVCF BUB1B GSK3A KDM6A KRT75L4 LY6EL MFSD2B NT5C3A RBKS RBL1 RPL35A SDC1 SLC35E1 VSTM2L ZNF185

Predicted targets, score 90 to 100 (4):
- TPP2 (tripeptidyl peptidase 2)
- TGFB2 (transforming growth factor beta 2)
- OCA2 (OCA2 melanosomal transmembrane protein)
- PRR5L (proline rich 5 like)

Transcript models since retired from RefSeq, score 80 or more (4):
- XM_015287209
- XM_004938518
- XM_015283812
- XM_015276240
